Organism: Mus musculus
Source: PathWhiz, Enrichment Map gene sets
Note: members projected from human orthologs

Genes (17):
- C1qa (complement component 1, q subcomponent, alpha polypeptide)
- C1qb (complement component 1, q subcomponent, beta polypeptide)
- C1qc (complement component 1, q subcomponent, C chain)
- C1rb (complement component 1, r subcomponent B)
- C1s2 (complement component 1, s subcomponent 2)
- C2 (complement C2)
- C3 (complement component 3)
- C4a (complement C4A)
- C6 (complement component 6)
- C8a (complement component 8, alpha polypeptide)
- C9 (complement component 9)
- Cfb (complement factor B)
- Cfd (complement factor D)
- Hc (hemolytic complement)
- Masp2 (MBL associated serine protease 2)
- Mbl2 (mannose-binding lectin (protein C) 2)
- Serping1 (serine (or cysteine) peptidase inhibitor, clade G, member 1)

Pathway: Complement Pathway
Identifier: PW064819
